hypodermal cell
Danio rerio, ZFIN single-gene phenotypes, by affected structure or process

Identifier: ZFA:0009196
Synonyms: hypodermal cells
Parent terms: is a squamous epithelial cell
Aspect: zebrafish anatomy

Genes whose perturbation gives this phenotype (2):
- ednrba (endothelin receptor type Ba): (iridophore decreased amount) ednrba<b140/b140> ZDB-PUB-180919-10; (melanocyte decreased amount) ednrba<b140/b140> ZDB-PUB-180919-10
- edn3b (endothelin 3b): (melanocyte decreased amount) edn3b<vp30rc1/vp30rc1> (AB) ZDB-PUB-180919-10; (iridophore decreased amount) edn3b<vp30rc1/vp30rc1> (AB) ZDB-PUB-180919-10
